Organism: Homo sapiens
Source: ChEA3 tissue library, heart
Content: genes co-expressed with the factor in samples of this tissue

Co-expressed genes (300):
RNF139, VAMP7, RWDD4, TXNDC9, PIGK, GNPDA2, AZI2, GINM1, ZNF502, RBM45, SNX7, ATP6V1H, SEC22C, TMEM185B, TMEM230, ACTR6, ORMDL1, ASTE1, URI1, TMED10, CNEP1R1, ALDH9A1, ABRAXAS2, SLC71A1, FHIP2A,
VAMP3, ADPRM, MICU1, C1GALT1C1, FAM8A1, ZNF155, ARMCX5, ASNSD1, RP11-366M4.11, EIF2S1, OSCP1, TBK1, PRELID3B, TMEM117, CCDC126, BLZF1, EXOC1, PSMG2, MAP3K7, C10orf88, SELENOT, RABGEF1, ERLEC1, SCP2, STXBP3,
MTMR6, FASTKD3, RAB5A, UNC50, RP11-111K18.1, LEPROT, CUL2, ABCA11P, TMEM263, LAMTOR3, KBTBD4, UPRT, STT3B, SDAD1P1, MORN2, MSANTD4, COMMD8, RNF11, APH1B, GTF2H1, ERMARD, ZC3H7A, RRAGB, FBXO9, SGPP1,
NDFIP1, ELAC1, ZFP28, SMPDL3A, HBP1, CEP20, SLC35A1, BNIP1, FKTN, MINDY3, NARS1, ANKRA2, DPM1, YME1L1, KATNA1, MBLAC2, FIG4, GLT8D1, TTC8, GLTP, CNIH1, CREBL2, TAF9, NBN, DHX32,
TXNDC15, GOPC, CALM2, DCTN4, TRAPPC3, ZFP2, RNF170, PRORP, PIGN, PSMA1, COG6, PEX11B, TASP1, PIGW, GSS, TMEM165, SCARB2, SFR1, TMEM47, NAA20, ARL6, LYRM2, RARS2, SDAD1, METAP1D,
SERINC1, DYNLT3, TMEM184C, C8orf76, GOLGA5, MFF, ATG5, TRMO, BDH2, FEZ1, COG3, GSKIP, REXO2, ETF1, LAMP2, TMX2, TSPAN31, MBTPS2, KRCC1, COPS4, EIF5, ERCC5, KLHL20, RBBP9, ZNF271P,
SRP54, ZDHHC6, RMND1, MED7, CRK, ARL8B, AP3M2, PPCS, EMC2, FAM3C, BSDC1, SLC66A3, CHMP2B, FUCA1, ATG3, SMIM13, PSMD5, CLIC4, SRPRA, BBS10, MKRN2, SCFD1, MFSD1, ORC5, VPS41,
SEPSECS, BAG5, ACVR1, ZMYM5, UBLCP1, NCSTN, MYL12B, RBM44, MTFR1, SLC35B3, BBS2, XPA, ZUP1, WDR5B, EMC7, CCNY, C5orf15, CCNDBP1, ADH5, ABHD15, ATRN, STX7, IBTK, RNF6, MOSPD1,
HMGN4, CMTR2, NDFIP2, ZDHHC5, NPTN, IFT88, TXNDC11, DEGS1, NADK2, PLRG1, CTSO, POLR2M, IFT25, BRCC3, UBP1, MTDH, ACO1, POLR3F, RNF121, USP16, ABHD13, PDE6D, IARS2, ARMC1, RABL3,
PARP3, TMEM181, ATMIN, DHX40, FBXO4, SLC71A2, SLC15A4, ZSWIM3, ENTPD5, KCTD18, TCTA, YY2, TSEN15, RYK, CD164, ZDHHC13, OPN1SW, ALKBH1, UTP14C, WTAP, ZNF432, GPAT4, FCF1P2, ODR4, METTL23,
STX2, TM9SF2, RWDD2B, C6orf120, SSR3, COMMD10, ABITRAM, YIPF1, SNX4, MSANTD3, ZHX1, IDNK, GNG10, BFAR, UROS, FBXO33, TWF1, LRRC40, SPAG1, ANKIB1, TMEM14A, GOLT1B, SPCS3, CGGBP1, TMEM43,
COPRS, UBAP1, TMEM80, ITGAV, FAIM, SPATA31H1, RAB3GAP1, AAGAB, PIGZ, PICALM, STARD3NL, ANAPC13, TRIM37, EIF2A, LRP12, UFM1, TMEM17, RLIG1, ZNF354A, NIT2, AL022067.1, LBHD1, DCTD, SF3B6, BORCS7

Transcription factor: ZNF287 (zinc finger protein 287)
